# Secondary Glaucoma

Organism: Homo sapiens
Source: Harmonizome dataset DisGeNET Gene-Disease Associations
Set type: disease
Association: gene-disease associations curated from genetic association studies
Measurement: genetic association by data aggregation from genome-wide association and other genetic association studies

Genes (21):
- TNF (tumor necrosis factor)
- OVOL2 (ovo like zinc finger 2)
- TGFB1 (transforming growth factor beta 1)
- LTBP2 (latent transforming growth factor beta binding protein 2)
- FBN1 (fibrillin 1)
- ZNF469 (zinc finger protein 469)
- ZEB1 (zinc finger E-box binding homeobox 1)
- TTR (transthyretin)
- PITX2 (paired like homeodomain 2)
- BCS1L (BCS1 ubiquinol-cytochrome c reductase complex chaperone)
- PAX6 (paired box 6)
- TGFB2 (transforming growth factor beta 2)
- VSX1 (visual system homeobox 1)
- CXCL8 (C-X-C motif chemokine ligand 8)
- CCL2 (C-C motif chemokine ligand 2)
- FOXC1 (forkhead box C1)
- IL6 (interleukin 6)
- MMP9 (matrix metallopeptidase 9)
- ADRB2 (adrenoceptor beta 2)
- MMP2 (matrix metallopeptidase 2)
- LOXL1 (lysyl oxidase like 1)

Link: https://www.disgenet.org/browser/0/1/0/C0149893
